microRNA set: Hgd
Species: Mus musculus
Database: miEAA, NPInter mature

microRNAs (13):
mmu-miR-452-3p mmu-miR-1962 mmu-miR-7b-5p mmu-miR-760-3p mmu-miR-7239-3p mmu-miR-185-5p mmu-miR-485-5p mmu-miR-7a-5p mmu-miR-139-5p mmu-miR-882 mmu-miR-3473a mmu-miR-134-5p mmu-miR-1928
